Organism: Rattus norvegicus
Source: Rat Genome Database disease ontology annotations
Evidence codes: ISO sequence orthology

Genes annotated directly (1):
- Itgb3 (integrin subunit beta 3): ISO from OMIM; ISO from ClinVar PMID:12083483

Disease: Glanzmann thrombasthenia 2
A blood platelet disease characterized by failure of platelet aggregation and by absent or diminished clot retraction and that has material basis in homozygous or compound heterozygous mutation in the ITGB3 gene, which encodes platelet glycoprotein IIIa, on chromosome 17q21.32.
Identifier: DOID:0061332
Synonyms: BDPLT23; GT2; platelet-type bleeding disorder 23
Parent terms: is a autosomal recessive disease; is a blood platelet disease
